Gene list: Substantia nigra, reticular part
Species: Mus musculus
Database: Enrichr library Allen Brain Atlas
Set type: genes expressed above or below the brain average in a brain structure
Resource: http://www.brain-map.org/

Up-regulated or higher (301):
Vangl2, Rpap2, Eno4, Ugt2a3, Cln3, Kif15, Ctss, Blm, Pnpla2, Lat, Ptger4, Muc13, Ildr1, Slc13a3, Alox5ap, Gys2, Aif1l, Vash2, Ccnd3, Rab38, Hesx1, Aldh1a1, Il21, Sstr1, Zfyve19,
Cabyr, F2, Lmbr1l, Nfyc, Nphp1, Fcgrt, Mthfd2, Cpxm2, Vav1, Mypn, Arg1, Alg9, Qpct, Sbno2, Tspo2, Commd5, Amhr2, Nkain4, Rnase4, Lck, Fgfr4, Cryba1, Galnt5, Ung, Lyzl4,
Rwdd2b, Zswim5, Foxl1, Lenep, SAA2-SAA4, Trp53i13, Grin2d, Duoxa1, Nsun4, Trib3, Il13ra1, Tnk1, Lair1, Pabpc4, Il1f10, Cdca7, Serping1, Foxa1, Slc18a2, Unc119, Spats1, Adamts1, Creb3l3, Grn, Myl9,
Insl5, Ucp2, KIAA0020, Ehf, Tmem132c, Cd44, Habp2, Slain2, Cpvl, Chrna5, Dusp19, Opn1mw, Pik3c2a, Hmg20b, Cripto, Tmem219, Rab7b, Slc44a4, Il1rl1, Asb11, Mageb16, Prkab1, Zfp42, Prmt7, Sardh,
Fbxl4, LOC100129520, Nfil3, Iapp, Ino80c, CSHL1, Dera, Fam110c, Camsap1, Hhat, Tgfb1i1, Spag1, Mylk, Awat2, Abca1, Clec11a, Stc2, Vwde, Agmat, Ggt1, Aldh1l2, Tor1b, Adh7, Sft2d2, En1,
Lap3, Plek2, Dennd1b, LOC81691, Gucy2c, Cd200r1, Macrod1, Pold2, Kcnd3, G3bp1, Bik, Il13ra2, Dhrs7c, Art4, Isl2, Marchf1, Fcgr2b, Ube2g2, Apln, Icos, Itgb6, Magt1, Lamb2, Magi3, Spon2,
Akr1b10, Nudcd2, Mrc1, Tlr6, Enam, Ccrl2, Sdc4, Lmo2, Zng1, Nek5, Spata19, Htr6, Epx, Shroom1, Slc6a12, Vwa1, Efcab5, Slc6a3, Abcb4, Mgp, Rubcnl, Rhod, Lum, Zfp263, Myoc,
Pip, Ddc, Pard6g, Dnase1l3, Ldoc1, Tmem125, Crabp2, Emp3, Cdk20, Elovl3, Spem1, Gstm4, Gfap, C6ORF211, Bace2, P2ry10, Igf2, Fbln1, Alppl2, Tnfrsf17, Gnb1l, Lgals4, Hmgcs2, Tgfbr1, Tap2,
Cxcl13, Prrt4, Ace2, Ankrd34b, Chrnb3, Bnip2, Ntn1, Ntsr1, Baiap2l1, Cytip, Notch3, Krt16, Eaf2, Eps8l1, Rnase10, Nup42, Cwc15, Asf1a, Spats2l, Fbn1, Kcne4, Krt25, Fcrl5, Matn1, Slc10a4,
Cfh, Pabpc4l, Ccnb1, Pms1, Sycn, Lsm2, Slc27a3, Ctps1, P2rx3, Nrap, Styxl1, Slc10a1, Stab1, Aqp7, Pts, Phospho2, Nudt1, Trim68, Piwil4, Retsat, Vwce, Oma1, Antxr2, C10ORF10, Hoxc10,
Ifna4, Krt14, Ahnak, Pafah2, E2f2, Cftr, Fank1, Peli2, Icam4, Mageh1, Ttll3, Cxcl12, Klhl1, Ccl22, Sema4d, Arl6, Rgs1, Arsk, Snai3, Dppa4, F13b, Enox2, C2cd3, Itln1, Emcn,
Cyp26a1, Cav1, Aadac, Klk10, Sytl4, Igf2bp3, Lix1, Fgf3, Ccl19, Efcab7, Fgl2, Gpr65, Rhebl1, Mmp9, Mtmr10, Actl9, Tyrp1, Mfng, Btn2a2, Aspn, Htr3b, Chrm5, Cd74, Spty2d1, Slc25a24,
C21ORF62

Down-regulated or lower (300):
ZNF780A, Kcnh7, Dip2c, Ints3, Taf11, Rufy2, Snn, Polr3b, Zfp365, Dlx3, Trio, Sod1, Kifap3, Tbx3, C12ORF65, Grpel2, Myo9b, Bcl11a, Rhot1, Gtf2a1, Trp53, Stx7, Zfp628, Nae1, Atf5,
Limk1, Rrm1, Jam2, Setd2, Dync1h1, Uba2, METTL2A, Pcdh7, Smg1, Vps13b, Bysl, Snap47, C19ORF68, Snw1, Tsc22d1, Zfp771, Ppp1r2, Rbfox1, Amigo1, Tsga10, Wdr33, Gstm2, Gnai3, Tpt1, C20ORF194,
Znrf1, Tmem163, Map3k5, C14ORF166, Rpl15, Nhs, Map4k4, Phf3, Katnal2, Usp7, Prok2, Dcaf12l2, Pla2g5, Ark2c, Msl1, Mtus2, Nup98, Ccdc97, Meis2, Sik3, Cntn3, Arhgap33, Cyld, Fos, Trmt112,
Sqle, Rmnd5a, Ankrd52, Pik3cb, Igf2r, Col27a1, Bhlhe40, Eif2s2, Caskin1, Dusp4, Tubgcp6, Fstl4, Pou5f2, Kctd20, E2f4, Camk2b, Cyrib, Ppia, Kcp, LOC728392, Rtf1, Eid1, Psma6, C15ORF41, Adgrl3,
Sorcs1, Cep295nl, Eif4a2, Pdp1, Psmd8, Golga7b, Psme3ip1, Ppp1r10, Syt10, ZNF23, Ehmt1, Map2k7, Strap, Laptm4b, Glg1, Hivep3, Ube2c, Synj2bp, Anks4b, Rpl14, Pak1, Ccdc92, Clcn1, Zfp445, Dcaf8,
Eml1, Ctnna2, Tmem44, Npvf, Sdf4, Eid2b, Smad1, Creld1, Grm7, Ipo9, Smarcc2, Pcdha7, Pdia6, Flna, Mphosph10, Ube3c, Penk, C4ORF17, Khdrbs2, Agap1, Grem1, Rtl5, Rpl13a, Cryzl1, Ms4a13,
Rbm15, C1ORF21, Snrpn, Ros1, Otof, Mgat2, Nsdhl, Mga, Kcnab1, Ophn1, E2f3, Pcm1, Syne1, Exoc1, Plbd2, Midn, Gpc1, Farp1, Ubxn6, Rpl30, Amt, Rnf103, Eno2, Zfp804a, Trhde,
Rnf19b, Wnk2, Fras1, Arhgef17, Plk5, Endou, Ralgapb, Ube4b, Med10, Trub1, Usp19, Prdm10, Lnpep, Cdca8, Nat8l, Styxl2, Ppic, Pmm2, Grm8, Iglon5, Zdhhc21, Nup153, Arrb1, Peg3, Msh6,
Chd2, Stxbp2, Mospd2, Prpf38b, Nmnat2, Dyrk1b, Ss18, Prpf18, Ppp1r15b, Utrn, Stk11, Tln2, Rasgrp2, Rhbdl3, Spock1, LOC102288414, Dgcr8, Ep300, Utp18, Rev3l, Reln, Lhx9, Sp4, Adam17, Evx1,
Kctd3, Khsrp, Pag1, Phc3, Tm2d2, Slc43a3, Gabpa, Mcm7, Rims2, Lig3, Gas2l3, Rps10, Cdh7, Krt84, Tesk1, Mdga2, Wbp1, Ccnk, Add2, Lypd6, Tmod1, Pgrmc2, Cpeb2, Rps27a, Zfp687,
Cops3, Cr1l, Shank2, Snapc2, Stxbp5l, Bsdc1, Astn2, Abhd14a, Fam193a, Top2b, Acin1, Rps2, Pak1ip1, Huwe1, Pink1, Grm6, Fbxl19, Cul4b, Dyrk1a, Rab12, Susd2, Drc10, Lin7c, Apbb1, Hcn4,
Safb, Dync2li1, Fgf14, Grm4, Nktr, Xrra1, Myrip, Ptgfrn, Sesn3, Gpr19, Pkd1, Pcsk2, Sowahb, Atp6v1c1, Tpd52l2, Urm1, Pnn, Ddx6, Zfp608, Zmym3, Dusp9, Tmem209, Chchd2, Itfg2, Immt
